Organism: Homo sapiens
Source: BloodGen3 blood transcription modules
Method: co-expression across 16 blood transcriptome conditions

Genes (19):
ARL4A, CABP5, CTNNAL1, ESPN, FECH, GNA12, HACD1, HP, LPCAT2, MSI2, PLA2G4C, RAP1GAP, RETN, RIPOR3, RNASE3, SLC7A5, TFF3, TUBB2A, WDR45

Module: M16.96 Erythrocytes
Module aggregate: A38
